Organism: Xenopus tropicalis
Source: Gene Ontology annotations
Aspect: cellular component
Further genes annotated only to more specific terms: 379
Evidence codes: IBA biological aspect of ancestor; IEA electronic annotation; ISS sequence or structural similarity

Genes annotated directly (3):
- lysmd3 (LysM, putative peptidoglycan-binding, domain containing 3): located in, ISS; IEA | is active in, IBA
- slc30a5 (solute carrier family 30 (zinc transporter), member 5): located in, ISS; IEA | is active in, IBA
- slc39a11 (solute carrier family 39 member 11): located in, ISS; IEA | is active in, IBA

Genes annotated directly: located in, IEA (236):
arfip2, chsy1, pdgfra, gga3, ap1s2, pheta1, trappc6a, vamp4, trappc11, fut9, sgce, vps52, arhgef2, trappc5, chac1, vps53, fut5, trappc10, atp8a2, arcn1, XB5957062, trappc6b, snx1, plk3, arf3,
rab18, rab3gap1, ap3d1, ppt1, ap1g1, mapk8ip3, rab6b, ap3b1, relch, furin, hs3st1l, tsnax, gkn1, rab32, LOC100485897, mapre1, ext2, plk2, pcsk9, plekha8, adrb2, bet1.2, caln1, hook3, ap1s1,
ap1m1, usp6nl, exoc3, copg1, clvs1, gltpd2, trappc2l, agbl4, ap3s2, pcsk6, stx16, fbxw8, copa, calu, cbl, slc39a7, golga5, gak, cert1, ap1m2, zfyve1, clvs2, pcsk5, sulf1, rab6a,
yipf4, pofut2, cd14, plekha3, sod3, yipf7, pik3c2a, ubxn2b, ap1g2, apoa5, nucb1, arfgef2, golph3l, fut6.2, LOC100497863, arf1, cpq, ap3s1, csgalnact2, aqp2, gabarapl2, yipf5, gkap1, nedd4l, asap1,
casd1, eipr1, arfip1, usp6nl2, rab38, myo6, nsg1, atp2c1, gper1, LOC100498016, fibin, bace1, proc, stx11, uba5, LOC101730580, atp7a, dipk2a, slc24a5, XB1001290, picalm, ocrl, ihh, gorab, rabl3,
sulf2, ubxn2a, fut3, syn1, scoc, atp8b1, lyn, vps51, atp11b, m6pr, pskh1, rab34, wdr11, fgfr2, tepsin, chst2, LOC613053, fut4, rab14, cd36l, copb2, dnm1l, atp7b, cd36, rpgr,
grb2, cptp, slc39a9, ganab, gga1, tbc1d23, gbf1, golga2, tmem45b, dhh, rab30, arfgef1, tm9sf4, rab29, atp9a, golgb1, extl3, pheta2, csgalnact1, gdi2, kbtbd8, rab20, ftcd, atp2c2, coq6,
vps41, ap3b2, sh3rf1, trappc1, ltap1, ap3m2, trappc9, napg, nucb2, fut7, golph3, dnajc27, cabp7, dusp26, nos3, birc6, chsy3, atp8a1, ergic3, kif20a, pcsk7, scamp5, lgr5, dbi, XB5873314,
pkdcc.2, hs3st1, tenm2, wwox, copg2, trappc4, atp9b, sh3rf3, rabgap1l, cdh1, fut6, tmem230, vamp7, bpnt2, vps54, becn1, plpp3, atg9a, trappc3l, postn, shh, apc2, trappc3, arfgap1, arf4,
gdi1, pi4k2a, ap1s3, ap4m1, chpf, ext1, asap2, sec22b, gabarapl1, arfgef3, clasp1

Genes annotated directly: located in, ISS (7):
ugcg psen1 lyset rtn3 slc35a4 vapb abcb6

Genes annotated directly: located in, IEA | is active in, IBA (47):
b4galt3 arfrp1 ndst3 tmem30a myoc tmed7 gask1b b4galt1 dym stk26 b4galt4 ndst2 b4galt1l pde4dip vti1b osbpl11 b4galt3l2 b4galt6 tmf1 tmed5 tmed1 ndst4 gopc tmed2 tpst2
slc30a7 gask1a b4galt5 b4galt3l1 b4galt2 zdhhc23 galnt2 yipf2 trip11 optn vti1a tpst1 gosr2 slc30a6 zfpl1 yipf3 sorl1 golga1 yipf1 rab43 ndst1 b4galt7

Genes annotated directly: located in, ISS; IEA (4):
- yif1b (Yip1 interacting factor homolog B, membrane trafficking protein)
- ift20 (intraflagellar transport 20)
- prrc1 (proline-rich coiled-coil 1)
- rasef (RAS and EF-hand domain containing)

Genes annotated directly: located in, IEA | colocalizes with, IBA (5):
fam20a, fam20a.2, fam20b, fam20c, LOC100494742

Genes annotated directly: located in, ISS | is active in, IBA (4):
arl1, clcn3, mmgt1, pxylp1

Genes annotated directly: is active in, IBA (181):
b4gat1, LOC100491571, clcn4, entpd6, LOC100492744, galnt6.2, golga4, tmem87a, LOC116412228, galnt12, rab10l, dnz1, mgat1, zdhhc21, malrd1, large1, paqr3, rnf144a, LOC116406760, rab2a, wdr44, cln3, bicd2l, cav2, nmnat2,
mttp, gnptab, znf414, cupin1, app, aplp1, rab10, tbc1d22a, galnt14, tmed9, ndfip2, clec16a, zdhhc14, syap1, galnt11, gpr107, rab26, stk24, glt8d2, zdhhc16, tmed10, rabac1, LOC100485996, zdhhc9, cdipt,
mgat5, LOC101734556, LOC100497569, LOC101730999, galnt3, glt8d1, galnt16, trappc12, galnt6, zdhhc24, stk25, tmem87b, sort1, tmbim1, rab25, mosmo, abo, heatr5a, galnt1, elmod1, bicd2, sorcs1, rab19, LOC100488200, tbc1d22b,
LOC101731958, cst7, galnt10, tmed10l, zdhhc2, st6gal2, sec16a, gorasp2, zdhhc4, zdhhc3, mbtps1, st6gal1, galnt9, zdhhc1, heatr5b, plod3, ift27, inpp5e, abo.4, large2, zdhhc6, rab11a, LOC100487812, elmod3, selenok,
KIAA0319L, gnptg, rab28, LOC116412032, fut2, rab11b.2, rab11b, grina, slc29a3, stk16, galnt13, tmed4, hepacam2, galnt4, LOC100488374, ndfip1, slc30a1, cep83, cog1, pla2g4a, tango2, LOC101734865, mgat5b, plod1, parm1,
cav1, rxylt1, lztr1, usp32, clcn5, chpt1, gorasp1, zdhhc7, mttp.2, zdhhc20, faim2, zdhhc15, rab2b, galnt5, plod2, galnt15, galnt18, itm2b, drc4, zdhhc12, LOC101734627, LOC100145789, prepl, gp25l, rab33b,
ift57, cupin1.2, sec23ip, rab33a, gcc1, tmem165, LOC100486831, osbpl9, bicd1, LOC101735025, fut1, LOC100491908, LOC100491742, entpd4, wdr77, LOC100492907, LOC116406683, LOC116409534, LOC116410271, tbc1d5, galnt17, ykt6, entpd7, tmem30b, zdhhc8,
glce, tmem115, abo.2, b4galt1.2, galnt7, selenoi

GO term: Golgi apparatus
A membrane-bound cytoplasmic organelle of the endomembrane system that further processes the core oligosaccharides (e.g. N-glycans) added to proteins in the endoplasmic reticulum and packages them into membrane-bound vesicles. The Golgi apparatus operates at the intersection of the secretory, lysosomal, and endocytic pathways.
Identifier: GO:0005794
Synonyms: Golgi complex
Parent terms: is a intracellular membrane-bounded organelle; part of cytoplasm; part of endomembrane system
Child terms with annotated genes: Golgi membrane (423); GARP complex (4); Golgi lumen (6); cis-Golgi network (13); COG complex (8); COPI vesicle coat (10); clathrin coat of trans-Golgi network vesicle (16); Ric1-Rgp1 guanyl-nucleotide exchange factor complex (2); Golgi apparatus subcompartment (194); TRAPPII protein complex (3); TRAPPIII protein complex (3)
